tRNA 3'-terminal CCA addition
Saccharomyces cerevisiae S288C, Gene Ontology annotations

Post-transcriptional addition of the terminal 3' CCA sequence to a tRNA which does not encode this sequence within the primary transcript. CCA addition proceeds by the sequential addition of CTP, CTP, and then ATP to the 3' end of the tRNA, yielding a diphosphate with each nucleotide addition.

Identifier: GO:0001680
Parent terms: is a tRNA 3'-end processing
Aspect: biological process
Evidence codes: IBA biological aspect of ancestor; IDA direct assay; IEA electronic annotation

Genes annotated directly (1):
- CCA1 (tRNA adenylyltransferase): involved in, IDA PMID:1634528; IBA; IEA
